Organism: Homo sapiens
Source: DSigDB
Evidence: approved drug, ChEMBL activity

Targets (3):
- BRD4 (bromodomain containing 4)
- CREBBP (CREB binding lysine acetyltransferase)
- BRD3 (bromodomain containing 3)

Compound: estazolam
